mitochondrial NAD transmembrane transport (GO:1990549)
Homo sapiens, miEAA, GO Annotations indirect mature

microRNAs (25):
- hsa-miR-1281
- hsa-miR-222-3p
- hsa-miR-4772-3p
- hsa-miR-498-5p
- hsa-miR-548z
- hsa-miR-4284
- hsa-miR-548ac
- hsa-miR-4726-3p
- hsa-miR-6890-3p
- hsa-miR-192-5p
- hsa-miR-4638-5p
- hsa-miR-643
- hsa-miR-215-5p
- hsa-miR-4485-5p
- hsa-miR-548d-3p
- hsa-miR-6741-3p
- hsa-miR-1915-3p
- hsa-miR-548bb-3p
- hsa-miR-548h-3p
- hsa-miR-1307-3p
- hsa-miR-6764-5p
- hsa-miR-1304-3p
- hsa-miR-6778-3p
- hsa-miR-6840-3p
- hsa-miR-6722-5p
